Disease: spinocerebellar ataxia 46
Species: Drosophila melanogaster
Database: Alliance of Genome Resources disease annotations
Description: An autosomal dominant cerebellar ataxia that has material basis in heterozygous mutation in the PLD3 gene on chromosome 19q13.
Identifier: DOID:0080288
Synonyms: autosomal dominant spinocerebellar ataxia 46 with sensory axonal neuropathy; PLD3-related condition; SCA46
Parent terms: is a autosomal dominant cerebellar ataxia
Evidence codes: IEA electronic annotation

Associated genes (1):
- Pld3 (Phospholipase D family member 3): implicated via orthology, IEA based on PLD3 (Hsa)
